Gene set: hypoproteinemia
Species: Homo sapiens
Database: Harmonizome dataset HPO Gene-Disease Associations
Description: A decreased concentration of protein in the blood. (Human Phenotype Ontology, HP_0003075)
Link: http://compbio.charite.de/hpoweb/showterm?id=HP:0003075
Set type: phenotype
Association: gene-phenotype associations by mapping disease genes to disease phenotypes
Measurement: association by data aggregation

Genes (11):
LAMB2, PRSS1, PRF1, RAG2, B2M, NPHS1, DCLRE1C, DPAGT1, UBR1, RAG1, TMPRSS15
